Organism: Homo sapiens
Source: miEAA, miRTarBase mature

microRNAs (3):
- hsa-miR-218-5p
- hsa-miR-222-3p
- hsa-miR-324-3p

microRNA set: RFC1
